Organism: Homo sapiens
Source: ChEA3 tissue library, muscle
Content: genes co-expressed with the factor in samples of this tissue

Co-expressed genes (299):
RP11-415I12.2, TRIM24, HCN4, RYR2, DNAJC6, CACNB2, BMP5, PKP2, NEBL, SLC8A1, KIF26B, MTUS2, DENND5B, ERBB4, CXXC4, MYOCD, DSP, FBN2, PPP1R13B, EZR, SAMTOR, RAB3IP, CYFIP2, GATA4, GJA3,
CXADR, LAPTM4B, XPR1, SIPA1L2, ARHGAP42, CDH2, ZMYM3, CELSR1, KCNJ5, CORIN, SPHKAP, PCDHAC1, PRICKLE1, LGR4, MATCAP2, FHOD3, GRIP1, NUDT4, IGSF3, ISOC1, PALM2AKAP2, MYL4, GCNT2, NSUN7, CIMAP3,
MIR1915HG, TBX5, ETV1, PRKCZ, LRATD2, CADPS, ERC2, ZC4H2, BMP7, PLCXD3, DPY19L2P1, DNAJC5G, HAND2, ZNF608, MEF2A, CGNL1, NREP, ERBB2, SMAD6, ST6GAL1, WEE1, GATA6, MCC, DPP3P2, TMEM200C,
PTPRD, SPSB4, AKIRIN1, GPRIN3, MARK1, PLEKHA7, MYBPC3, OGDHL, FAM169A, ATP1A1, DIP2B, KCNH7, SLC30A3, ALPK2, ADGRB2, SORBS2, DLG3, LDHB, PLXNA4, KIF21A, TBX10, CCDC141, TECRL, TDRP, SYT9,
FRMD4B, EPB41L3, MACROH2A1, CTNND2, SLC16A12, KNDC1, OBSL1, KCNH2, ABAT, MGAT3, KDM6A, INTS6L, ELAPOR2, PTH1R, SH3GL3, ZNRF3, PCDHA8, MYCN, EFNB3, PLEKHG4B, CACHD1, PCDH7, CACNA1C, DENND5A, CTTNBP2,
GUCY1A1, PCDHA3, ACVR1B, CUX2, TNNT2, NLK, CMTM4, STK39, CCNJL, GATA5, NAALAD2, PANK3, KCNIP4, RIMKLA, SORCS3, SNAP91, NAV1, HOOK1, LMO4, DPY19L2, EMILIN2, PFKP, ZMAT4, NINL, SYDE2,
EXOC6B, SALL2, TMEM163, ATXN7L3B, MYZAP, MKRN1, STARD4, ASXL3, ICA1, TSPYL3, PCDH20, CHD4, STRN, BRINP3, MMP15, FBH1, MACROH2A2, ADAMTS19, ENTPD4, PLAGL2, MYL7, CDH3, ARL5B, NAP1L3, MARCHF11,
NOL4L, KCNMB4, TJP1, CLGN, PCDHAC2, RBM20, ZBTB5, POPDC2, KDM5B, EXTL3, S1PR1, SLC27A6, CTPS2, PLN, SLC38A1, SHROOM2, JPH3, FIGN, TANC1, ABLIM1, STRBP, RBPMS2, KEL, ADGRL1, EPOR,
FRAS1, CHMP4C, FXYD6, LIX1, SKIDA1, LIN7A, PDK1, AFDN, HEPH, DAB1, DIPK1B, IGF2BP1, TMEM245, MPDZ, POPDC1, FGD6, EPHA7, PDE6B, TPM1, SGPL1, EFHC2, SDK2, ATP11A, TGIF2, GAB1,
LIN9, PAQR6, ZNF702P, MAPK4, ARID1A, USP51, RUNX1T1, IRX4, LRRC10, TRH, CHKA, MGAT5, COL4A6, KIAA1958, VCAM1, NLGN1, MYEF2, SEPTIN5, SEC61A2, ADD2, ZNF436, SMIM10L2B, COL4A5, FRMD5, LRRC4B,
MEX3A, PBX3, GOLIM4, REST, RBFOX2, NAA40, DCAF7, KLHDC8B, ARHGEF9, ADGRL3, LRFN1, CASKIN1, FREM2, CACNA1D, RBPMS, RIMS3, DOK6, CCDC85C, PCYT1B, CCDC160, SORD, VANGL2, CNOT11, EGFEM1P, COL18A1,
NKX2-5, RASL11B, NLGN3, EPHA4, TRPC3, EHD4, DOC2GP, PHC1, ISYNA1, ABI2, CACNA1G, MSX2, HACD1, SINHCAF, ARHGAP31, NKX2-6, MAGEF1, GCK, CERS4, FGF18, VWDE, MYLK3, SYTL5, QPRT

Transcription factor: TBX20 (T-box transcription factor 20)
